# Golgi to plasma membrane protein transport

Organism: Bos taurus
Source: Gene Ontology annotations
Aspect: biological process
Evidence codes: IBA biological aspect of ancestor; IEA electronic annotation; IMP mutant phenotype; ISS sequence or structural similarity

The directed movement of proteins from the Golgi to the plasma membrane in transport vesicles that move from the trans-Golgi network to the plasma membrane. Golgi to plasma membrane transport precedes exocytosis.

Genes annotated directly (2):
- DYNLT1 (dynein light chain Tctex-type 1): involved in, IMP PMID:11425878
- GOLGA7 (golgin A7): involved in, ISS; IBA; IEA

Genes annotated directly: involved in, IBA (8):
- ARFRP1 (ADP ribosylation factor related protein 1)
- GOLPH3L (golgi phosphoprotein 3 like)
- NSF (N-ethylmaleimide sensitive factor, vesicle fusing ATPase)
- PHAF1 (phagosome assembly factor 1)
- PREPL (prolyl endopeptidase like)
- SYS1 (SYS1 golgi trafficking protein)
- VAMP5 (vesicle associated membrane protein 5)
- VAMP7 (vesicle associated membrane protein 7)

Genes annotated directly: involved in, IEA (11):
- AMN (amnion associated transmembrane protein)
- ANK3 (ankyrin 3)
- BLZF1 (basic leucine zipper nuclear factor 1)
- GGA1 (golgi associated, gamma adaptin ear containing, ARF binding protein 1)
- GGA2 (golgi associated, gamma adaptin ear containing, ARF binding protein 2)
- GGA3 (golgi associated, gamma adaptin ear containing, ARF binding protein 3)
- KRT18 (keratin 18)
- RAB26 (RAB26, member RAS oncogene family)
- RAB31 (RAB31, member RAS oncogene family)
- RAB34 (RAB34, member RAS oncogene family)
- SPTBN1 (spectrin beta, non-erythrocytic 1)

Identifier: GO:0043001
Parent terms: is a Golgi to plasma membrane transport; is a protein transport; is a establishment of protein localization to plasma membrane; is a protein localization to plasma membrane
